# stc2

Organism: Homo sapiens
Source: Harmonizome dataset GeneRIF Biological Term Annotations
Set type: biological term
Association: gene-biological term associations from literature-supported statements describing functions of genes
Measurement: association by literature curation

stanniocalcin 2. This gene encodes a secreted, homodimeric glycoprotein that is expressed in a wide variety of tissues and may have autocrine or paracrine functions. The encoded protein has 10 of its 15 cysteine residues conserved among stanniocalcin family members and is phosphorylated by casein kinase 2 exclusively on its serine residues. Its C-terminus contains a cluster of histidine residues which may interact with metal ions. The protein may play a role in the regulation of renal and intestinal calcium and phosphate transport, cell metabolism, or cellular calcium/phosphate homeostasis. Constitutive overexpression of human stanniocalcin 2 in mice resulted in pre- and postnatal growth restriction, reduced bone and skeletal muscle growth, and organomegaly. Expression of this gene is induced by estrogen and altered in some breast cancers. [provided by RefSeq, Jul 2008] (NCBI Entrez Gene Database, 8614)

Genes (8):
GDF15 HIF1A HMOX1 HSP90B1 NTN4 SERPINA3 STC1 STC2
